ABarapppa
Caenorhabditis elegans, WormBase anatomy annotations

embryonic cell

Identifier: WBbt:0006325
Parent terms: is a embryonic cell

Genes expressed here (4):
- hlh-2 (Helix-loop-helix protein hlh-2): WBPaper00002826
- hcp-3 (Histone H3-like centromeric protein hcp-3): uncertain, WBPaper00005281
- egl-18 (Putative transcription factor egl-18): WBPaper00004833
- elt-6 (Transcription factor elt-6): WBPaper00004833

Genes expressed here: WBPaper00040986 (22):
ceh-43, ceh-41, C25D7.10, die-1, fkh-4, lin-26, eef-1A.1, F21D5.9, pbrm-1, sdz-38, ceh-21, moe-3, B0310.2, dhhc-10, myrf-2, dpl-1, egl-27, madf-10, lsy-27, hnd-1, sup-37, cep-1
